Organism: Homo sapiens
Source: ChEA3 tissue library, endocrine glands
Content: genes co-expressed with the factor in samples of this tissue

Co-expressed genes (300):
ARMC7, TAF1B, BORCS6, TOMM40L, IARS2, BTBD10, EIF3A, DLL3, TSLIG3A, VAMP7, RIPK2, DCLRE1A, ABRAXAS2, ZMPSTE24, NAXE, ARL6, SLC35A4, SLC39A1, PRRC2A, DENR, RETREG2, CTCF, CANT1, HDGF, MTMR1,
SMC3, PRMT6, AC129492.1, CTNNA1, VPS35, ABCF2, REXO4, PRDM10, LANCL1, PLGRKT, SMAP1, MMGT1, FZD2, ACTR3, FAM120A, MAPKAP1, PPM1G, YKT6, UXS1, KIFAP3, GYS1, RFXAP, PPP2R5E, ZNF613, RAB10,
MCMBP, ZDHHC5, TMEM185B, PPME1, WRNIP1, APH1A, VARS1, ALG12, AAGAB, RBPMS2, SNPH, MEIS3P1, NARS1, NSMCE3, DND1P1, ZFP91, CCDC102A, HIRIP3, FCF1P2, TBC1D13, ACTR2, XRCC6, CPLANE2, RP11-177C12.1, COPB2,
ZNF768, DOLK, C12orf75, HNRNPH2, NR2F6, VDAC1, LEPROT, AP2B1, PDCD6IP, GNA12, SCRN1, ACTR8, MBLAC2, UTP14C, XRN2, FLII, SMC1A, NECTIN2, RXRA, RAB7A, BICD2, RDH14, POLR2E, RP11-266L9.4, KATNA1,
PGM2, PRRC2B, ILF2, POLDIP3, PDGFC, FOXJ2, INTS1, DORIP1, PLAA, CDIPT, CLP1, SRPK1, SERINC3, CTD-2514C3.1, SERBP1, NCKIPSD, MCIDAS, PSMD3, NAGA, C1GALT1C1L, NLRX1, KIF5B, ABHD8, FRAT1, RUFY1,
UBE2J1, WAC, RAB3GAP1, DAXX, DCAF1, STK26, TRIM35, TMEM248, TRAM1, CHD1L, AZIN1, SNX12, LGALSL, RBM15B, KTN1, B3GALT6, USP7, TATDN2, GPR107, KBTBD4, RP11-111K18.1, ZNF837, EID2, RTN4, SH3KBP1,
TAGLN2, ARF3, SH3GLB1, ATXN1L, HMCES, TMEM106C, CBX1, ATP6V1E1, AP1G1, FIZ1, MRPL9, RP1-95L4.4, UBQLN4, ZBTB39, HADHA, EIF4G2, DNAJC11, ATPSCKMT, ABHD13, NCBP2, MAP1S, UCK1, CTDSPL, SLC38A12, CSTF2,
ARMCX5, PTDSS1, TSSK5P, CLPTM1, SNX24, SLC35A1, LYSMD3, ATP2C1, SMG5, SEC23B, SBDS, SLC39A6, COMTD1, SZRD1, ANP32E, TIGD3, TMEM214, GNAZ, MAGEE1, PYROXD1, FBXL14, FUNDC1, CORO1C, DIAPH1, MYO1C,
RRM2B, PPP3R1, PNCK, STAU1, PHETA2, NUCB1, TSSK6, KPNA3, C5orf24, LZTS1, ARL8A, NEDD1, SMARCE1, HABP4, RP11-73M18.2, UPF1, SPR, ENOX2, FAM168B, MIPEP, LRP10, ALCAM, ADPRH, MICALL1, CDC7,
EIF2B1, CCNG1, ACTN4, CUL2, ZNF142, PPP1R11, MAF1, DCTN1, DHRS13, TASP1, HGH1, METTL13, SLC7A1, NFIC, ADH5, RP11-187C18.3, ADAM9, BBS7, KLHL20, ASIC1, CYB561D1, SELENOI, GLTPD2, WDR1, CAAP1,
PHKA1, U2AF2, MOAP1, SLC9A6, UTP18, TSEN15, SEC61A1, C6orf89, EED, STX11, RAD21, HSP90AB1, NDST1, AMIGO1, AXIN1, TAB2, DARS1, STT3B, NCSTN, SDAD1, PRDM4, CEBPG, NUBP1, ABCD3, SMPD2,
GDAP1, PLXNA1, PTPN11, AIDA, FAM199X, CYREN, LSM14B, YWHAE, PPP1R26, THAP4, ATP5PBP5, FASN, EFL1, COG6, EPOP, VCL, YWHAZP3, TOM1L1, PARP3, FOXO3B, TRAM1L1, PIGK, TMTC4, TMEM183A, DNAAF5

Transcription factor: ZNF689 (zinc finger protein 689)
